Organism: Rattus norvegicus
Source: MSigDB C2, Enrichment Map gene sets
Note: members projected from human orthologs

Genes (15):
Abl1, Cdkn2a, E2f1, Mdm2, Myc, Pik3cg, Pik3r1, Polr1a, Polr1b, Polr1c, Rac1, Rb1, Tbx2, Tp53, Twist1

Pathway: BIOCARTA_ARF_PATHWAY
